Disease: KBG syndrome
Species: Homo sapiens
Database: Alliance of Genome Resources disease annotations
Description: A syndrome that is characterized by short stature, moderate to severe degrees of mental retardation, developmental abnormalities of the limbs, bones of the spine (vertebrae), extremities, and/or underdevelopment of the bones of the skeleton.
Identifier: DOID:14780
Synonyms: KBGS; Short stature, characteristic facies, macrodontia, mental retardation, and skeletal anomalies
Parent terms: is a spinal disease; is a bone development disease; is a intellectual disability; is a syndrome; is a Facies; is a Multiple Abnormalities; is a Tooth Abnormalities
Evidence codes: IAGP association of genotype and phenotype; IEA electronic annotation

Associated genes (1):
- ANKRD11 (ankyrin repeat domain 11): implicated, IAGP PMID:21782149; IAGP PMID:25424714; IAGP | implicated via orthology, IEA based on Ankrd11 (Mmu)
